Organism: Homo sapiens
Source: ChEA3, GTEx co-expression library
Content: the 300 genes whose expression follows the factor's most closely across GTEx samples

Co-expressed genes (300):
LRCH4, TEKTIP1, FBRS, CCDC154, IQCN, ZNF646, ATXN2L, VRK3, PHKG2, LRRC56, CSNK1G2, DNAJC4, TSSK3, ANKMY1, BRD8, FAM229A, ARMC12, BAG6, SRRT, CFAP92, GGA1, SYMPK, INTS1, STK11IP, FZR1,
WDR97, ELOF1, PCP2, PIAS4, ARRDC5, TLE4, FAM209A, MED26, SIRPD, CMTM1, SHARPIN, RSPH9, CCDC157, NUP214, SAP130, SMG7, SLC26A8, FAM209B, TESMIN, QRICH2, MFSD6L, CATSPER1, CCDC61, SPATC1, NR6A1,
DOT1L, SUPT5H, SOFU1, SMPD2, CEP43, EGLN2, FAM238A, SLC22A14, DRICH1, DNAH14, MBD1, C1orf56, TTC21A, UBE2J2, JARID2-AS1, PPP6R2, CCDC74B, WDR90, CCDC188, DALRD3, STK11, C2orf42, TTC12, SNAPC4, FBF1,
MAP3K14-AS1, MEPCE, CABLES2, GARIN1A, CNOT10, ZNF473, ATRIP, TTC16, PCSK4, C12orf42, ABHD16A, STPG3, ZNF821, LOXHD1, MROH7, LRWD1, CMTM2, RFPL3S, PRRC2A, SPATA33, ZNF683, ISG20L2, ODF2, USP42, CNOT3,
SAMD15, FBXW5, PRR22, MC1R, EP400P1, HSPA1L, TDRD9, FNDC11, MARCHF11, ACRBP, LMNTD2, DHX30, ZMYND15, SRRM2-AS1, FBXO24, ROPN1L, SAXO5, NUP98, PROCA1, CATSPERG, ALKBH7, MED25, MRGBP, ZFAND4, IFT122,
ACTL10, LEF1-AS1, DRC5, ZBTB20, GARIN5B, CPA5, PHF1, CFAP99, NDUFV2-AS1, C5orf58, SWI5, SAXO4, SRRM5, DCAF15, IRGC, GK3, NUTM1, ZNF487, ACTL7B, EFCAB6, STK36, DNAI7, FIMP1, TSGA10, TRIM66,
ZNRF4, MARCHF10, SPACA4, PWRN1, TEX22, FAM221B, ZNF839, TMEM191C, FAM230I, ZNF628, RPGRIP1, RNF19B, LMBR1L, IRAG1-AS1, RSPH6A, TTLL10, WBP2NL, TSPAN16, PRMT5-AS1, YBX2, PILRB, TSKS, ACTRT2, SPACDR, C16orf90,
TEX38, SWT1, H1-7, CIMIP2A, KIF27, SPATA46, TSGA10IP, RNF40, CEP295NL, DRC7, PRR30, TMEM270, C8orf74, SPPL2C, C16orf96, RIBC1, TTC23L, SPACA3, ZNHIT2, NELFE, H3-5, CCDC185, DEUP1, RNF151, LINC01191,
CCDC27, SLFNL1, ITPRIPL1, FAM53A, LINC00174, LYZL4, FTMT, SPACA1, ACTL9, UBL4B, NAA80, CSNK1G2-AS1, CCDC116, FER1L5, SLC22A16, KASH5, TEKT3, SPMAP2, OR2H1, FBXL13, TBC1D10B, TMEM239, CATSPER4, TXNDC2, CFAP97D1,
TSNAXIP1, CCDC87, PPM1G, TBATA, SMG7-AS1, GPR137, LYZL2, GARIN1B, FAM186B, TBC1D28, GAPDHS, LINC02901, TBC1D21, C11orf65, SEPTIN12, TBL2, OAZ3, UBQLNL, MEI1, C20orf141, ACTL7A, IQCF3, SOX30, TMEM210, CCER1,
CALR3, C16orf82, SPATA31F1, CFAP184, ODAD4, PHF7, CLEC16A, CCDC182, GGN, CIMIP4, NUPR2, DDI1, CSMD2-AS1, GTSF1, NOS2P3, C16orf86, ADAM29, FAM186A, IQCF1, RGSL1, PPP6R1, SFMBT1, RBMXL2, RNF148, CLPB,
DSCR9, TULP2, LEMD1, PRSS54, FAM217A, SUN5, SYCE3, GLB1L, SMKR1, SPATA31G1, IZUMO4, LINC01095, DNAJB8, CHCT1, CCDC183, LINC01539, ABHD1, CATSPER3, TTLL13, CEP164, CCHCR1, DNAAF8, DRC10, PRMT2IP, KLHL10

Transcription factor: RFX1 (regulatory factor X1)
